Transcription factor: Pbx1 (pre B cell leukemia homeobox 1)
Species: Mus musculus
Database: TFLink, small-scale evidence

Targets (13):
- Pbx1 (pre B cell leukemia homeobox 1): chromatin immunoprecipitation assay, inferred by curator [GTRD, TRRUST]; PMID 19115252, 29087512, 27924024
- Alx1 (ALX homeobox 1): inferred by curator [TRRUST]; PMID 29087512, 20627960
- Hoxb1 (homeobox B1): inferred by curator [TRRUST]; PMID 19115252, 29087512
- Cdkn2b (cyclin dependent kinase inhibitor 2B): chromatin immunoprecipitation assay, inferred by curator [GTRD, TRRUST]; PMID 29087512, 27924024, 21746878
- Dcc (DCC netrin 1 receptor): inferred by curator [TRRUST]; PMID 22748019, 29087512
- Pax6 (paired box 6): chromatin immunoprecipitation assay, inferred by curator [GTRD, TRRUST]; PMID 29087512, 27924024, 17049510
- Pax3 (paired box 3): chromatin immunoprecipitation assay, inferred by curator [GTRD, TRRUST]; PMID 18849531, 29087512, 27924024
- Fgf10 (fibroblast growth factor 10): inferred by curator [TRRUST]; PMID 29087512, 24591256
- Myog (myogenin): chromatin immunoprecipitation assay, inferred by curator [GTRD, TRRUST]; PMID 15870273, 29087512, 27924024
- Mc2r (melanocortin 2 receptor): inferred by curator [TRRUST]; PMID 17082260, 29087512
- Pf4 (platelet factor 4): chromatin immunoprecipitation assay, inferred by curator [GTRD, TRRUST]; PMID 12609849, 29087512, 27924024
- Cdh1 (cadherin 1): inferred by curator [TRRUST]; PMID 29087512, 21746878
- Cyp17a1 (cytochrome P450, family 17, subfamily a, polypeptide 1): chromatin immunoprecipitation assay, inferred by curator [GTRD, TRRUST]; PMID 29087512, 7913464, 27924024
